# chemical compound accumulation: decreased (glycerophospholipid)

Organism: Saccharomyces cerevisiae S288C
Source: Saccharomyces Genome Database phenotype annotations

Genes whose perturbation gives this phenotype (1):
- MEU1 (S-methyl-5-thioadenosine phosphorylase): null, classical genetics, significant decrease in the glycerophospholipid content PMID:37301365

Parent terms: is a chemical compound accumulation: decreased
